Organism: Homo sapiens
Source: Harmonizome dataset Pathway Commons Protein-Protein Interactions
Set type: interacting protein
Association: protein-protein associations from low-throughput or high-throughput protein-protein interaction data
Measurement: association by data aggregation

Genes (13):
EGFR, CTNND2, CSNK2B, ERBB2, ERBB4, CSNK2A2, FYN, ERBB3, CSNK2A1, PTPN1, SRC, CTNND1, FER

Gene set: PCDHA13
protocadherin alpha 13. This gene is a member of the protocadherin alpha gene cluster, one of three related gene clusters tandemly linked on chromosome five that demonstrate an unusual genomic organization similar to that of B-cell and T-cell receptor gene clusters. The alpha gene cluster is composed of 15 cadherin superfamily genes related to the mouse CNR genes and consists of 13 highly similar and 2 more distantly related coding sequences. The tandem array of 15 N-terminal exons, or variable exons, are followed by downstream C-terminal exons, or constant exons, which are shared by all genes in the cluster. The large, uninterrupted N-terminal exons each encode six cadherin ectodomains while the C-terminal exons encode the cytoplasmic domain. These neural cadherin-like cell adhesion proteins are integral plasma membrane proteins that most likely play a critical role in the establishment and function of specific cell-cell connections in the brain. Alternative splicing has been observed and additional variants have been suggested but their full-length nature has yet to be determined. [provided by RefSeq, Jul 2008] (NCBI Entrez Gene Database, 56136)
Link: http://www.ncbi.nlm.nih.gov/gene/56136
